Organism: Homo sapiens
Source: Enrichr library Rummagene kinases
Set type: gene sets mined from supplementary tables of open-access papers
Resource: https://rummagene.com/

Genes (67):
- BRSK1 (BR serine/threonine kinase 1)
- BRSK2 (BR serine/threonine kinase 2)
- BTK (Bruton tyrosine kinase)
- BUB1B-PAK6 (BUB1B-PAK6 readthrough)
- CAMK1 (calcium/calmodulin dependent protein kinase I)
- CHEK1 (checkpoint kinase 1)
- CHEK2 (checkpoint kinase 2)
- CSK (C-terminal Src kinase)
- DYRK1A (dual specificity tyrosine phosphorylation regulated kinase 1A)
- DYRK2 (dual specificity tyrosine phosphorylation regulated kinase 2)
- DYRK3 (dual specificity tyrosine phosphorylation regulated kinase 3)
- ERBB4 (erb-b2 receptor tyrosine kinase 4)
- GCK (glucokinase)
- HIPK1 (homeodomain interacting protein kinase 1)
- HIPK2 (homeodomain interacting protein kinase 2)
- HIPK3 (homeodomain interacting protein kinase 3)
- INSR (insulin receptor)
- INSRR (insulin receptor related receptor)
- IRAK4 (interleukin 1 receptor associated kinase 4)
- JAK2 (Janus kinase 2)
- MAP3K1 (mitogen-activated protein kinase kinase kinase 1)
- MAP3K11 (mitogen-activated protein kinase kinase kinase 11)
- MAP3K9 (mitogen-activated protein kinase kinase kinase 9)
- MAPK1 (mitogen-activated protein kinase 1)
- MAPK10 (mitogen-activated protein kinase 10)
- MAPK15 (mitogen-activated protein kinase 15)
- MAPK3 (mitogen-activated protein kinase 3)
- MAPK8 (mitogen-activated protein kinase 8)
- MAPK9 (mitogen-activated protein kinase 9)
- MAPKAPK3 (MAPK activated protein kinase 3)
- MAPKAPK5 (MAPK activated protein kinase 5)
- MARK1 (microtubule affinity regulating kinase 1)
- MARK2 (microtubule affinity regulating kinase 2)
- MARK3 (microtubule affinity regulating kinase 3)
- MARK4 (microtubule affinity regulating kinase 4)
- MELK (maternal embryonic leucine zipper kinase)
- MINK1 (misshapen like kinase 1)
- MKNK1 (MAPK interacting serine/threonine kinase 1)
- MKNK2 (MAPK interacting serine/threonine kinase 2)
- NEK6 (NIMA related kinase 6)
- NUAK1 (NUAK family kinase 1)
- PAK2 (p21 (RAC1) activated kinase 2)
- PAK4 (p21 (RAC1) activated kinase 4)
- PAK5 (p21 (RAC1) activated kinase 5)
- PAK6 (p21 (RAC1) activated kinase 6)
- PDK1 (pyruvate dehydrogenase kinase 1)
- PHKA2 (phosphorylase kinase regulatory subunit alpha 2)
- PIM1 (Pim-1 proto-oncogene, serine/threonine kinase)
- PIM2 (Pim-2 proto-oncogene, serine/threonine kinase)
- PIM3 (Pim-3 proto-oncogene, serine/threonine kinase)
- PKD1 (polycystin 1, transient receptor potential channel interacting)
- PKN2 (protein kinase N2)
- PLK1 (polo like kinase 1)
- RIPK2 (receptor interacting serine/threonine kinase 2)
- RPS6KA1 (ribosomal protein S6 kinase A1)
- RPS6KA3 (ribosomal protein S6 kinase A3)
- RPS6KA5 (ribosomal protein S6 kinase A5)
- RPS6KB1 (ribosomal protein S6 kinase B1)
- SGK1 (serum/glucocorticoid regulated kinase 1)
- SRPK1 (SRSF protein kinase 1)
- STK11 (serine/threonine kinase 11)
- STK26 (serine/threonine kinase 26)
- STK3 (serine/threonine kinase 3)
- SYK (spleen associated tyrosine kinase)
- TBK1 (TANK binding kinase 1)
- TTK (TTK protein kinase)
- YES1 (YES proto-oncogene 1, Src family tyrosine kinase)

Gene list: PMC4577729-mmc1.docx-0-MKK1 MAP2K1
Study: PMC4577729
